P00002 Alpha adrenergic receptor signaling pathway
Mus musculus, miEAA, miRWalk Pathways mature

microRNAs (13):
- mmu-miR-124-3p
- mmu-miR-143-3p
- mmu-miR-145a-5p
- mmu-miR-149-5p
- mmu-miR-15a-5p
- mmu-miR-181a-5p
- mmu-miR-190a-5p
- mmu-miR-19b-3p
- mmu-miR-297a-5p
- mmu-miR-340-5p
- mmu-miR-362-5p
- mmu-miR-425-5p
- mmu-miR-9-5p
